# transcription by RNA polymerase I

Organism: Aspergillus nidulans FGSC A4
Source: Gene Ontology annotations
Aspect: biological process
Evidence codes: IBA biological aspect of ancestor; IEA electronic annotation

The synthesis of RNA from a DNA template by RNA polymerase I (RNAP I), originating at an RNAP I promoter.

Genes annotated directly (3):
- ANIA_02747 (DNA-directed RNA polymerase core subunit RPO26): involved in, IBA
- ANIA_05995 (uncharacterized protein): involved in, IBA
- ANIA_11183 (DNA-directed RNA polymerase core subunit RPB10): involved in, IBA

Genes annotated directly: involved in, IEA (11):
- ANIA_00192 (DNA-directed RNA polymerase core subunit RPB8)
- ANIA_00312 (rDNA-binding RNA polymerase I transcriptional factor)
- ANIA_00752 (DNA-directed RNA polymerase core subunit RPB5)
- ANIA_01842 (uncharacterized protein)
- ANIA_02415 (DNA-directed RNA polymerase core subunit RPC40)
- ANIA_03933 (DNA-directed RNA polymerase I core subunit RPA135)
- ANIA_04600 (DNA-directed RNA polymerase I subunit RPA34)
- ANIA_06558 (DNA-directed RNA polymerase core subunit RPC19)
- ANIA_10501 (TFIIB-type zinc finger domain-containing protein)
- ANIA_10970 (DNA-directed RNA polymerase I core subunit RPA12)
- kin28 (TFIIH complex serine/threonine-protein kinase subunit KIN28)

Further genes annotated to more specific terms (7):
ANIA_06706, ANIA_00360, ANIA_02283, ANIA_04861, ANIA_09102, ANIA_01391, ANIA_05921

Identifier: GO:0006360
Synonyms: transcription from Pol I promoter; transcription from RNA polymerase I promoter
Parent terms: is a DNA-templated transcription
Child terms with annotated genes: transcription initiation at RNA polymerase I promoter (14); transcription elongation by RNA polymerase I (10); termination of RNA polymerase I transcription (8); nucleolar large rRNA transcription by RNA polymerase I (14)
